microRNA set: JMY
Species: Homo sapiens
Database: miEAA, miRTarBase mature

microRNAs (61):
- hsa-miR-4473
- hsa-miR-548a-3p
- hsa-miR-5188
- hsa-miR-6509-5p
- hsa-miR-4436b-5p
- hsa-miR-548e-3p
- hsa-miR-6509-3p
- hsa-miR-4694-3p
- hsa-miR-203a-3p
- hsa-miR-4766-5p
- hsa-miR-301b-3p
- hsa-miR-4330
- hsa-miR-27a-3p
- hsa-miR-3681-3p
- hsa-miR-128-3p
- hsa-miR-4295
- hsa-miR-885-5p
- hsa-miR-548ar-3p
- hsa-miR-130a-3p
- hsa-miR-16-1-3p
- hsa-miR-216a-3p
- hsa-miR-1277-5p
- hsa-miR-130b-3p
- hsa-miR-548az-3p
- hsa-miR-5582-3p
- hsa-miR-4735-3p
- hsa-miR-21-5p
- hsa-miR-516b-3p
- hsa-miR-597-5p
- hsa-miR-1257
- hsa-miR-6862-3p
- hsa-miR-548f-3p
- hsa-miR-18b-5p
- hsa-miR-301a-3p
- hsa-miR-516a-3p
- hsa-miR-6511a-3p
- hsa-miR-7162-5p
- hsa-miR-4671-3p
- hsa-miR-18a-5p
- hsa-miR-4704-5p
- hsa-miR-331-5p
- hsa-miR-3666
- hsa-miR-144-3p
- hsa-miR-2115-5p
- hsa-miR-6784-3p
- hsa-miR-320e
- hsa-miR-6511b-3p
- hsa-miR-224-3p
- hsa-miR-1229-3p
- hsa-miR-587
- hsa-miR-122b-5p
- hsa-miR-335-5p
- hsa-miR-889-3p
- hsa-miR-628-3p
- hsa-miR-6802-3p
- hsa-miR-759
- hsa-miR-454-3p
- hsa-miR-27b-3p
- hsa-miR-522-3p
- hsa-miR-6832-3p
- hsa-miR-130b-5p
